microRNA set: GO0050860 negative regulation of t cell receptor signaling pathway
Species: Homo sapiens
Database: miEAA, miRWalk GO mature

microRNAs (25):
- hsa-miR-181a-5p
- hsa-miR-155-5p
- hsa-miR-10a-5p
- hsa-miR-1-3p
- hsa-miR-26b-5p
- hsa-miR-197-3p
- hsa-miR-194-5p
- hsa-miR-122-5p
- hsa-miR-31-5p
- hsa-miR-421
- hsa-miR-148b-3p
- hsa-miR-148a-3p
- hsa-miR-615-3p
- hsa-miR-16-5p
- hsa-miR-130b-3p
- hsa-mir-877
- hsa-miR-328-3p
- hsa-miR-193b-3p
- hsa-miR-124-3p
- hsa-miR-192-5p
- hsa-miR-335-5p
- hsa-miR-125a-5p
- hsa-miR-361-5p
- hsa-miR-215-5p
- hsa-miR-877-5p
